Phenotype: increased CD11b-high dendritic cell number
Species: Mus musculus
Database: Mouse Genome Informatics, Mammalian Phenotype annotations of single-gene genotypes
Description: increase in the number of dendritic cells expressing high levels of CD11b which usually depend on Irf4 for their development
Identifier: MP:0013648
Parent terms: is a increased dendritic cell number; is a abnormal CD11b-high dendritic cell number

Genes whose perturbation gives this phenotype (6):
- Tmprss6 (transmembrane serine protease 6): Tmprss6<tm1b(EUCOMM)Wtsi>/Tmprss6<tm1b(EUCOMM)Wtsi>
- Stard7 (StAR related lipid transfer domain containing 7): Stard7<tm1a(EUCOMM)Wtsi>/Stard7<+> PMID:25980009
- Trappc9 (trafficking protein particle complex 9): Trappc9<tm1a(EUCOMM)Wtsi>/Trappc9<tm1a(EUCOMM)Wtsi>
- Il36g (interleukin 36G): Il36g<tm1Lex>/Il36g<tm1Lex> PMID:29848754
- Lgr5 (leucine rich repeat containing G protein coupled receptor 5): Lgr5<em1(IMPC)Kmpc>/Lgr5<+>
- Ccr2 (C-C motif chemokine receptor 2): Ccr2<tm1.1Dnc>/Ccr2<tm1.1Dnc> PMID:23168837
